Set: PPIG
Species: Homo sapiens
Database: Harmonizome dataset Pathway Commons Protein-Protein Interactions
Description: peptidylprolyl isomerase G (cyclophilin G).  (NCBI Entrez Gene Database, 9360)
Link: http://www.ncbi.nlm.nih.gov/gene/9360
Set type: interacting protein
Association: protein-protein associations from low-throughput or high-throughput protein-protein interaction data
Measurement: association by data aggregation

Genes (418):
RARS2 C1orf35 DDX31 EPRS1 MRPS28 SYNE1 RPS23 MED16 MCM5 POLR1A RPS3A ZCCHC8 SF3B3 XRCC6 EIF3H SP1 MED12 SNRNP200 HNRNPL CDC23 TCOF1 TMPO RPL8 PTBP3 MAGOH
FBL G3BP1 SMARCC1 BCLAF1 AHCTF1 RHOB DDX3X EIF3B MED7 COL17A1 MRPS18C RBM3 UBTF MOGS PSPC1 SRSF2 DNM2 EIF3F PLOD3 SART1 MRPS18B ACLY MED13L RPS7 HNRNPC
CLK1 LRRC59 MED24 ATP5F1C RPS27 DDX5 MRPS9 SRSF4 NUDT21 SFPQ POLR2L POLR2D SNRPD2 C19orf53 SRPK1 LMNA KPNB1 POLR2G HSPA1L RBM39 SMC4 CRYBG1 SF3B1 TUBB HNRNPH1
U2SURP ANAPC5 EIF3A CDC42 MAP4 SRRM2 MED15 RPS15A MED22 SEPTIN9 EIF4G1 MED28 RRP12 XRCC5 MED26 MED30 MED10 EIF3L RPL31 BAG2 DBR1 KCTD12 EIF3I EIF3D PRKDC
PLEC CIRBP EIF3K PES1 EIF3E LIG3 H1-5 MED9 CHTF18 RPS13 NELFB HDAC6 MTREX SON CAPRIN1 MED1 PCBP1 U2AF2 NOP58 PRPF6 MCM3 MRPL11 ELAVL1 MRPS27 HSPA1B
YTHDC1 HNRNPU SNRPD1 POLR2E RNPS1 TMEM214 SRSF3 MED19 G3BP2 SYNCRIP DDX23 AFF4 SNRPA1 YWHAG RPS28 DDX56 USP39 DDX52 PTCD3 SLU7 RPL22 MED13 EFTUD2 SNRPD3 HCFC1
MED25 TTN EXOSC4 HNRNPM CUL3 SPATS2L RFC4 DDX17 IPO4 FASTKD2 KHSRP NKAP H1-10 RANGAP1 MATR3 SUB1 RPL21 EIF4A1 PRPF31 STRAP CDK1 EXOSC5 ILF3 MRPS7 GTPBP10
HSD17B4 HDLBP RUVBL1 CACNA1A NPM1 CMSS1 HNRNPD MED29 ACIN1 FUBP1 SLC1A3 C1QBP PPP1CA COLGALT1 RSL1D1 HPSE SERBP1 UBR5 PRPF8 MED21 EEF1A1 RPS18 SGPL1 SLIRP THRAP3
CELF1 CPSF2 PPP1R10 H1-3 MGME1 IFI16 LUC7L RPS10 CCAR1 MYBBP1A XRN2 FUS ELL2 MRPS23 TRMT112 DNAJA1 SRSF8 DDX6 DIS3 HNRNPR SRP14 RPS17 TRIM28 SRPRB TDRD5
PARP1 RPS12 DROSHA ATAD3A RPS26 SOX15 CSTF3 TP53 CSTF1 SRSF6 RBM26 FXR1 RPS24 EIF4B ALYREF NOP53 MTDH SF3B4 POLR1C MED14 CPSF1 MRPS34 ANXA2 MRPS35 RPS3
SRSF1 MED17 NOL8 CHERP ANAPC1 RTCB MRPS31 MED6 RBMX TOX4 RPL23A MED27 SEPTIN7 EIF4H POLR2C RPS6 IQGAP1 FMR1 HNRNPA0 MRPS2 TIAL1 TFAM POLR1G HNRNPDL GTF2I
DHX9 DDB1 HNRNPA3 SRSF7 ASPH RPL26 FAM120A PABPC1 RPS2 PTBP1 HNRNPA1 HSPA9 LUC7L3 MED8 CCNB1 POLR2F POLR2A RBM14 DDX50 RPAP2 TAF15 GCN1 DNALI1 CSDE1 MRPS14
CAVIN1 RPS14 SRP9 RPL24 POLR2J RPS11 LAD1 HNRNPA2B1 UBC MCM4 CKAP4 SSBP1 RPS29 SNRNP70 DDX18 HNRNPF EIF4A3 MED4 KHDRBS1 CDC5L RBM8A RBM42 RPS8 TMEM109 POLDIP3
RPS4X PRPF19 RECQL SHMT2 PRPF4 CHD9 TSLIG3B NOP56 HNRNPAB H1-2 EIF3C EIF3M RPL36A NUSAP1 RPS25 RBM27 MED18 SF3B2 RPL19 DAZAP1 MED20 MED23 ZNF281 GRK5 EIF3G
NUCLEOLIN RBM19 PRRC2C LARP4 RPL35 EHHADH CCNC PRPF38A CPT1A DHX15 NOA1 RPL23 DGCR8 PNPLA6 NUMA1 POLD1 LRPPRC ILF2 MED31 DDX39B DDX1 POLR3C PKP3 HSPA8 PABPN1
DDX20 USP10 HSPD1 TRIM29 DAP3 CDK19 FUBP3 MED11 CDK8 PRPF3 ZBTB9 NAT10 POLR2I EWSR1 RPL27A RPL17 HNRNPUL2 NOC4L NOLC1 POLR2H ANAPC2 ZCCHC10 SMN2 PRPF40A RPS9
FOS NONO ZC3HAV1 RPL38 H4C6 S100A10 LUC7L2 PNN POLR2B RTRAF TARDBP KPNA2 DDX21 SRPK3 CKAP5 PRP4K SND1 U2AF1
